Intravenous leiomyomatosis
Homo sapiens, DisGeNET, all sources

UMLS: C0346200
Class: Neoplastic Process

Score below 0.1, mostly text-mined (6):
- CD6 (CD6 molecule)
- CDK4 (cyclin dependent kinase 4)
- DES (desmin)
- HOXA13 (homeobox A13)
- MDM2 (MDM2 proto-oncogene)
- HMGA2 (high mobility group AT-hook 2)
